congenital disorder of glycosylation type IIl
Homo sapiens, Alliance of Genome Resources disease annotations

A congenital disorder of glycosylation type II that has material basis in an autosomal recessive mutation of the COG6 gene on chromosome 13q14.11.

Identifier: DOID:0070264
Synonyms: CDG2L; CDG IIl; CDGIIl; CDG syndrome type IIL; COG6-CGD; COG6-CONGENITAL DISORDER OF GLYCOSYLATION
Parent terms: is a congenital disorder of glycosylation type II; is a autosomal recessive disease
Evidence codes: IAGP association of genotype and phenotype

Associated genes (1):
- COG6 (component of oligomeric golgi complex 6): implicated, IAGP
